Compounds and their targets, Probes & Drugs
Organism: Homo sapiens

Y-9680: PRKCZ (biochemical pActivity 4.96; cellular pActivity 8.52); PRKCI (biochemical pActivity 5.3)
US8889672, 252-036-001: PRKCZ (biochemical pActivity 5.22; cellular pActivity 8.7)
PD119406: PRKCZ (biochemical pActivity 5.7; cellular pActivity 8.7); PRKCI (biochemical pActivity 5.7)
CHEMBL2393448: PRKCZ (biochemical pActivity 6.05; cellular pActivity 9.0); PRKCI (biochemical pActivity 6.05)
CRT0066854: PRKCZ (biochemical pActivity 6.57)
CID-797718: PRKD1 (biochemical pActivity 5.63); PLK1 (biochemical pActivity 4.66); CDK7 (biochemical pActivity 5.08)
PD195878: PRKD1 (cellular pActivity 6.97); PRKD2 (cellular pActivity 7.03); PRKD3 (cellular pActivity 6.97)
GW828205X: PRKD1 (inhibitor; biochemical pActivity 5.74); OPA1 (inhibitor; biochemical pActivity 5.79)
PF-07265028: PRKD2 (biochemical pActivity 6.81); LCP2 (biochemical pActivity 7.77; cellular pActivity 7.77); RPS6KA2 (biochemical pActivity 7.33)
kb NB 142-70: PRKD2 (biochemical pActivity 7.23); PRKD1 (inhibitor; biochemical pActivity 7.55; cellular pActivity 5.66); PRKD3 (biochemical pActivity 7.28)
GW867588: PRKD2 (inhibitor; biochemical pActivity 7.43); PRKD3 (inhibitor; biochemical pActivity 7.13); TGFBR1 (biochemical pActivity 5.3; cellular pActivity 6.19)
CRT5: PRKD3 (biochemical pActivity 8.82); PRKD1 (biochemical pActivity 9.0; cellular pActivity 5.18); PRKD2 (biochemical pActivity 8.7)
CRT 0066101: PRKD3 (inhibitor; biochemical pActivity 8.7; cellular pActivity 8.22); PRKD2 (inhibitor; biochemical pActivity 8.6; cellular pActivity 8.05); PRKD1 (inhibitor; biochemical pActivity 9.0; cellular pActivity 7.8)
DNA-PK-IN-12: PRKDC (biochemical pActivity 10.0)
PD242195: PRKDC (biochemical pActivity 4.52)
OK-1035: PRKDC (biochemical pActivity 4.55; cellular pActivity 4.0)
PD183199: PRKDC (biochemical pActivity 4.83)
PD183266: PRKDC (biochemical pActivity 4.97)
XL388: PRKDC (biochemical pActivity 5.05); MTOR (inhibitor; biochemical pActivity 8.0)
PD183107: PRKDC (biochemical pActivity 5.08)
PD180582: PRKDC (biochemical pActivity 5.24)
PD183148: PRKDC (biochemical pActivity 5.27; cellular pActivity 4.95)
PD182283: PRKDC (biochemical pActivity 5.32; cellular pActivity 5.32)
PD183176: PRKDC (biochemical pActivity 5.34)
PD180076: PRKDC (biochemical pActivity 5.42; cellular pActivity 5.42)
PD181484: PRKDC (biochemical pActivity 5.4; cellular pActivity 5.9)
PD180581: PRKDC (biochemical pActivity 5.52)
PD183174: PRKDC (biochemical pActivity 5.52)
PD183306: PRKDC (biochemical pActivity 5.55)
PD183189: PRKDC (biochemical pActivity 5.58)
PD183235: PRKDC (biochemical pActivity 5.58)
PD183234: PRKDC (biochemical pActivity 5.62)
LY-292223: PRKDC (biochemical pActivity 5.63; cellular pActivity 5.9); ACE (biochemical pActivity 4.87); ECE1 (biochemical pActivity 7.92; cellular pActivity 7.17)
PD183320: PRKDC (biochemical pActivity 5.75; cellular pActivity 5.92)
PD183076: PRKDC (biochemical pActivity 5.78)
PD180584: PRKDC (biochemical pActivity 5.82)
NU-7031: PRKDC (biochemical pActivity 5.84; cellular pActivity 5.76)
PD180729: PRKDC (biochemical pActivity 5.86; cellular pActivity 5.86)
PD183178: PRKDC (biochemical pActivity 5.88)
PD183220: PRKDC (biochemical pActivity 5.92)
